Term: muscle
Species: Mus musculus
Database: TISSUES (Jensen lab), knowledge channel; confidence from 1 to 5
Description: A body tissue consisting of long cells that contract when stimulated and produce motion.
Identifier: BTO:0000887
Parent terms: is a muscular system
Child terms with annotated genes: cardiac muscle (4); muscle fibre (1); skeletal muscle (66); smooth muscle (4)
Aspect: BrendaTissueOBO

Genes annotated directly: confidence 4, UniProtKB-RC (28):
- Abcc1 (ATP-binding cassette, sub-family C member 1)
- Actb (actin, beta)
- Adss1 (adenylosuccinate synthase 1)
- Aspscr1 (ASPSCR1 tether for SLC2A4, UBX domain containing)
- Bcl6 (B cell leukemia/lymphoma 6)
- Capza1 (capping actin protein of muscle Z-line subunit alpha 1)
- Capza2 (capping actin protein of muscle Z-line subunit alpha 2)
- Cdh15 (cadherin 15)
- Chrng (cholinergic receptor, nicotinic, gamma polypeptide)
- Crebbp (CREB binding protein)
- Crk (Crk proto-oncogene, adaptor protein)
- Dtna (dystrobrevin alpha)
- Grb2 (growth factor receptor bound protein 2)
- Hnrnpab (heterogeneous nuclear ribonucleoprotein A/B)
- Hspb7 (heat shock protein family B (small) member 7)
- Ky (kyphoscoliosis peptidase)
- Msx3 (msh homeobox 3)
- Myot (myotilin)
- Palmd (palmdelphin)
- Ralbp1 (ralA binding protein 1)
- Rapsn (receptor-associated protein of the synapse)
- Rbfox1 (RNA binding protein, fox-1 homolog (C. elegans) 1)
- Rbfox2 (RNA binding protein, fox-1 homolog (C. elegans) 2)
- Reps1 (RalBP1 associated Eps domain containing protein)
- Slc25a28 (solute carrier family 25, member 28)
- Snta1 (syntrophin, acidic 1)
- Srpk3 (serine/arginine-rich protein specific kinase 3)
- Trp53inp2 (transformation related protein 53 inducible nuclear protein 2)

Further genes annotated to more specific terms (74):
Ackr1 Actn2 Arpc4 Asph Bin1 Birc2 Birc3 Capzb Casp7 Casq1 Ccnt2 Cnn1 Cnn2 Coq8a Dag1 Defb6 Dusp13 Emc7 Enpp2 Erbb3 Fbp2 Fhl1 Fhl2 Foxk1 Gid4
Gyg1 Itgb1 Itgb1bp2 Jsrp1 Kdelr1 Kdelr2 Lgals1 Lrrfip1 Mapk12 Mcpt4 Mustn1 Mybpc3 Myf6 Neu2 Neurl1a Nfat5 Ngf Nos1 Nox1 Pank1 Pde7a Pdlim3 Plec Prkn Psma1
Pvalb Rhod Rpp25l Rufy1 Selenow Sgca Sgcb Sgcd Sgcg Slc25a5 Slirp Srl Styx Styx-ps Svil Synpo Tnni1 Trim54 Tuba8 Vim Vldlr Xirp1 Xirp2 Zfp62
